CDH1
Homo sapiens, Harmonizome dataset Hub Proteins Protein-Protein Interactions

cadherin 1, type 1, E-cadherin (epithelial). This gene is a classical cadherin from the cadherin superfamily. The encoded protein is a calcium dependent cell-cell adhesion glycoprotein comprised of five extracellular cadherin repeats, a transmembrane region and a highly conserved cytoplasmic tail. Mutations in this gene are correlated with gastric, breast, colorectal, thyroid and ovarian cancer. Loss of function is thought to contribute to progression in cancer by increasing proliferation, invasion, and/or metastasis. The ectodomain of this protein mediates bacterial adhesion to mammalian cells and the cytoplasmic domain is required for internalization. Identified transcript variants arise from mutation at consensus splice sites. [provided by RefSeq, Jul 2008] (NCBI Entrez Gene Database, 999)

Link: http://www.ncbi.nlm.nih.gov/gene/999
Set type: hub protein
Association: protein-hub protein associations from aggregated protein-protein interaction data
Measurement: association by data aggregation

Genes (119):
CSNK1D, NIPSNAP2, ITGA2, VEZT, HSPD1, PTPN14, EZR, BOC, USP18, SET, AJAP1, MAD2L2, FYN, ACTN4, MYO7A, JUP, CDC27, CTNND2, ANP32B, PTTG1, YES1, ARVCF, CDC16, CCT3, CTNNA1,
STX1A, EGFR, TGM2, CDC23, PPP1CA, DLG1, GNA12, CA6, ANAPC4, POLR2E, XRCC5, CDH1, HSP90AA1, SPSB1, ACADVL, NEDD9, CASP8, FGFR1, CDC26, ITGAE, CDON, PIP5K1C, ANAPC7, ADAM10, CTNND1,
CDH3, GSK3B, ACTN1, ARHGAP32, VCL, PKP4, PTPN1, CSNK1E, DDX19B, ITGB7, USP9X, MET, ERBIN, PKD1, RAB8B, CSE1L, IQGAP1, IRS1, ARPC2, HDAC2, PSEN1, PTPRM, UBC, CCT2, MAGI1,
CSNK1A1, NDRG1, HSPA1A, GNA13, CASP3, ANK2, CDH2, ANAPC11, CAV1, IGHA1, ACTR3, APC2, CTNNB1, ERBB2, CA9, CSNK2A2, SEC63, PTPRF, TRIM21, ACTG1, CREBBP, ANAPC1, HDAC1, KRT9, FOXM1,
SRC, CSNK2A1, MYO6, LMNA, TJP1, SKP2, EP300, MDM2, NIPSNAP1, RRM2, PRKD1, CCT6A, GABRA1, FER, SIX1, ADAM9, C1QBP, CBLL1, KRT1
